# central nervous system myelination

Organism: Sus scrofa
Source: Gene Ontology annotations
Aspect: biological process
Evidence codes: IBA biological aspect of ancestor; IEA electronic annotation; ISS sequence or structural similarity

The process in which neuronal axons and dendrites become coated with a segmented lipid-rich sheath (myelin) to enable faster and more energetically efficient conduction of electrical impulses. The sheath is formed by the cell membranes of oligodendrocytes in the central nervous system. Adjacent myelin segments are separated by a non-myelinated stretch of axon called a node of Ranvier.

Genes annotated directly (7):
- A0A8W4FNH7: involved in, IBA
- B4GALT5 (beta-1,4-galactosyltransferase 5): involved in, ISS; IEA
- B4GALT6 (beta-1,4-galactosyltransferase 6): involved in, IEA
- CNTNAP1 (contactin associated protein 1): involved in, IEA
- GPM6B (glycoprotein M6B): involved in, IBA
- MAG (myelin associated glycoprotein): involved in, IEA
- SOX10 (SRY-box transcription factor 10): involved in, IEA; ISS

Further genes annotated to more specific terms (4):
- CLU (clusterin)
- CNTN1 (contactin 1)
- FA2H (fatty acid 2-hydroxylase)
- TENM4 (teneurin transmembrane protein 4)

Identifier: GO:0022010
Synonyms: myelination in central nervous system
Parent terms: is a axon ensheathment in central nervous system; is a myelination; part of oligodendrocyte development
Child terms with annotated genes: central nervous system myelin maintenance (2); central nervous system myelin formation (3)
